GO term: calcidiol 1-monooxygenase activity
Species: Rattus norvegicus
Database: Gene Ontology annotations
Description: Catalysis of the reaction: calcidiol + H+ + NADPH + O2 = calcitriol + H2O + NADP+.
Identifier: GO:0004498
Synonyms: 25-hydroxy vitamin D3 1-alpha-hydroxylase activity; 25-hydroxycholecalciferol 1-hydroxylase activity; calcidiol,NADPH:oxygen oxidoreductase (1-hydroxylating)
Parent terms: is a oxidoreductase activity, acting on paired donors, with incorporation or reduction of molecular oxygen, reduced iron-sulfur protein as one donor, and incorporation of one atom of oxygen
Aspect: molecular function
Evidence codes: IBA biological aspect of ancestor; IDA direct assay; IEA electronic annotation; ISO sequence orthology; TAS traceable author statement

Genes annotated directly (1):
- Cyp27b1 (cytochrome P450, family 27, subfamily b, polypeptide 1): enables, TAS PMID:11316734; IDA PMID:9333115; IDA PMID:9371776; IEA; 2 more
